Hey1 (hairy/enhancer-of-split related with YRPW motif 1)
Mus musculus, DoRothEA, low-confidence levels D and E

Confidence scale: A (highest, curated) to E (lowest, predicted from motifs or co-expression)

Confidence E, negative mode of regulation (6):
Acta2, Bmp2, Gata4, Gata6, Kdr, Prox1

Confidence E, positive mode of regulation (400):
2310022B05Rik 4930562C15Rik 4931414P19Rik 5031439G07Rik Abcb1a Abcb1b Abcg5 Abhd8 Abi2 Ablim3 Abr Acaa1a Acaa1b Acad8 Acot10 Acot9 Adam11 Adap1 Adcy4 Adgrf5 Adgrl4 Adnp2 Adra2b Aif1l Aldh1l1
Aldh5a1 Aqp2 Arhgap29 Arl15 Armh3 Atn1 Atoh8 Atp2a2 Avpr2 Bcam Bicra Bmp6 Brsk2 Btnl9 C2cd2 Ca8 Cables1 Cacna1b Cacul1 Calcrl Capn1 Carhsp1 Casp8 Cavin2 Cbarp
Cbfa2t3 Cbr3 Cbs Ccdc57 Ccdc68 Ccm2l Cd300lg Cd34 Cd36 Cdc23 Cdh24 Cdh5 Cdh6 Cenpm Cftr Chid1 Chlsn Chmp2a Chtop Ciart Cldn3 Clec14a Clec1a Clec3b Clic5
Clip1 Cmtm8 Col2a1 Coro2a Cox4i2 Coxfa4l2 Cpeb1 Cplx1 Crip2 Crybb1 Crybb3 Cttnbp2nl Cyb5r3 Cyyr1 Daglb Dbn1 Dgkb Dhrs4 Dipk1b Dnajc15 Dnmbp Dnpep Dock4 Dpm2 Ebf3
Efhd1 Efnb2 Egfl7 Ehmt1 Eif3c Elac1 Elfn1 Elmo1 Emcn Emid1 En2 Eng Entpd3 Eogt Epas1 Ern2 Esam Evi5l Exog F8 Fam120c Fam162b Fasn Fbxw5 Fgd1
Fgf12 Fgr Fhl1 Flt1 Flt4 Frmd3 Frmd8 Fzd4 Galnt12 Galnt13 Galnt15 Galnt18 Garre1 Gip Gja4 Gja5 Gjc1 Gldn Gmfg Gng11 Gpi1 Gprc5c Gpt2 Grap2 Grk4
Gtf3a Gypa Hbegf Hecw2 Hepacam Hes5 Hey2 Hlx Hmgcl Icam2 Icam5 Ifit3 Ifit3b Igfbp3 Ikzf4 Il16 Il31 Ino80c Inpp5b Insr Irf4 Itga6 Itga7 Jag2 Jmjd1c
Jmy Katna1 Kcnab1 Kcnj8 Khsrp Kif17 Kif26a Klk12 Krtcap3 L3mbtl1 Larp6 Ldb2 Lifr Lman2l Lpar2 Lrrc1 Lrrc23 Lrrc8c Lsg1 Macroh2a1 Mapk3 Mapk8 Mapkapk3 Mars1 Mc5r
Mctp1 Mecom Mei1 Mfap3l Mfn1 Mgst2 Mkrn1 Mllt3 Mras Ms4a5 Muc6 Myct1 Myd88 Myocd Nalf1 Nbea Nedd9 Nes Net1 Ngly1 Nherf2 Nid1 Nkain2 Nol4l Nop14
Nostrin Npdc1 Nptxr Nrn1 Nsmf Ocln Olfm1 Or1f19 Or6c1 Or6c1b P3h2 Palmd Parvb Pccb Pcmtd1 Pdgfb Pdk2 Pear1 Pfn1 Phlpp2 Pif1 Pik3r3 Pik3r4 Pkib Pla2g10
Plcg2 Pld6 Plet1 Plin3 Podxl Pole4 Polr3h Pomt1 Ppp1ca Ppp1r16a Ppp2r2c Ppp2r3d Prdm15 Prdm16 Prex2 Prr7 Prss50 Prtn3 Prune1 Prune2 Psapl1 Ptcd3 Ptprb Rab3il1 Rab8a
Ramp2 Ramp3 Rapgef3 Rapgef4 Rasgrf2 Rbm24 Rbm3 Rbm38 Rbp7 Rell1 Rgcc Rgs9 Rhbdf2 Rnf216 Robo4 Rpe Rpgrip1 Rpl29 S1pr1 Sars2 Sde2 Sds Selenoo Sema3g Sema6b
Senp1 Serpinb6a Serpinb6b Serpinb6c Serpinb6d Serpinb6e Sgk2 Sh3bgrl2 Sh3bp2 Shank3 She Siah1a Siah1b Sirt2 Slc16a3 Slc17a5 Slc1a5 Slc2a7 Slc30a3 Slc35g2 Slc38a11 Slco2a1 Slfn14 Smad4 Smad6
Smad7 Smpdl3b Sntg2 Sox17 Sox18 Spaar Sparc Speg Ssu2 St6galnac3 Stat5a Steap2 Stmn1 Strc Sugp1 Sugp2 Suox Syngap1 Synj2 Syt3 Tal1 Tamalin Tcf4 Tcim Tcp11
Tdrp Tek Tfeb Tfr2 Thsd7a Ticam1 Tie1 Timm29 Tinagl1 Tle5 Tmc7 Tmcc3 Tmem204 Tnfrsf8 Top3a Trap1 Trappc11 Trappc9 Trpm2 Tsc22d1 Tspan13 Tspan7 Ttll12 Ttll7 Tyrp1
Tysnd1 Uckl1 Ushbp1 Usp11 Usp36 Usp46 Uts2 Vars2 Vegfc Vim Vip Vps16 Vwf Wdr19 Wnk3 Zdhhc8 Zfp341 Zfp422 Zfyve21 Zik1 Zmym6 Zmynd11 Znrf2 Zp3 Zzef1
